larval Kenyon cell
Drosophila melanogaster, Alliance of Genome Resources curated wild-type expression

Kenyon cell (KC) of the larval (or late embryonic) mushroom body. It has its soma in the mushroom body cell body rind (above the calyx) and dendrites in the calyx and its axon projects through the pedunculus and bifurcates into the vertical and medial lobes (Lee et al., 1999). The first KCs generated in the embryo and early larva are gamma neurons, with alpha'/beta' neurons being born in the late larva (Lee et al., 1999; Kunz et al., 2012). Later born neurons occupy more central positions within the pedunculus and lobe bundles, so that in the late third instar, the embryonic gamma axons occupy the periphery, with the larval-born gamma neurons beneath, and the alpha'/beta' neurons at the core (Kurusu et al., 2002). During the pupal stage, gamma KCs are dramatically remodeled to form the adult gamma lobe, alpha'/beta' KCs remain largely the same and alpha/beta neurons are generated to form the alpha and beta lobes (Lee et al., 1999).

Identifier: FBbt:00049826
Synonyms: embryonic/larval KC; embryonic/larval Kenyon cell; larval KC
Parent terms: is a supraesophageal ganglion neuron; is a Kenyon cell; is a larval interneuron; part of larval brain

Genes expressed here (1):
- Mef2 (Myocyte enhancer factor 2): (third instar larval stage, in situ reporter) PMID:37256074; (larval stage, in situ reporter) PMID:21685919
